Gene set: CTCF_A549_hg19_7 (part 2 of 3)
Species: Homo sapiens
Database: Harmonizome dataset ENCODE Transcription Factor Binding Site Profiles
Set type: transcription factor binding site profile
Association: gene-transcription factor binding site profile associations by binding of transcription factor near transcription start site of gene in cell line
Measurement: transcription factor DNA-binding by ChIP-seq

Genes, continued:
PMVK, GUSBP2, OR8S1, ATP6V0CP3, CD14, GSTP1, FBXO32, INO80D, TRAPPC2L, PRXL2C, RNLS, RBBP6, TYW3, H2BC21, ELOA3P, NDRG3, LINC00460, INTS9, NCOA2, UBXN4, CAGE1, FGF7, TEX19, UBR2, TTPA,
TCEAL6, IFNL2, ENKD1, SPIN1, NME1-NME2, HAX1, STRBP, ABCC4, HS1BP3, LOC439994, POU4F1, HAS2, ELAPOR2, CNTN4, MERTK, RFX7, SMURF2, GYG1, IL13RA1, FAAH2, THBS3, KRTAP10-7, USP21, MYO18A, KCNV1,
SNORD1C, CSTF2, TM2D3, AFDN-DT, POLR3E, IFT70A, SLC26A5, NPHP3-ACAD11, CYP51A1, MIR1238, PPIA, WDR45, ARSB, CHUK, PTPRU, CALHM5, TRPC7, RBM48, ARNT, RBFA, LAPTM4B, SLC25A36, ADAMTS7, SH2B3, NAAA,
FAM167A, NT5C1A, DEMA1, SAE1, WNT11, ZRANB2, TAB2, POLR1B, DHX9, SLC25A22, TTC39A, GK5, DKKL1, SMPDL3B, DPF3, ASTL, CRNDE, FAM227B, LSR, TRAF3IP2, LZIC, SLC16A1, PAGR1, LINC00574, TGFB2,
FADS2, SVBP, RPL24, POLR3H, ADSS2, POU3F2, SCN3B, MIR548W, PPP3R2, ADAM12, MAP4K5, OAF, SPIN2B, RNF207, MIR3651, COL19A1, DLX3, HMGXB3, LOC100129361, B3GNT5, MIR34B, THAP9, N4BP1, SURF2, SEC13,
RGS2, SCGB2A1, NGFR, ITLN2, GLRA2, RIMS4, PRR23C, CNR1, GTF2IRD2, HECW2, FOXA3, BMP1, KCNQ1DN, EEIG2, ATP5MG, H2AC25, UBAC2, GALNT16, WDR19, STRA8, PRSS30P, WDHD1, NANOS1, LSMEM1, SYT12,
EXOSC1, CLUL1, GOLM1, GUCY1A2, DNAJC9, GLTP, AOC2, H19, LYPLAL1, MIF, TMEM135, KLHL11, SYS1-DBNDD2, SLC5A3, TASOR2, ZNF638, PHAX, CDC34, LOC728752, MIR3663, PRELID2, PSMG2, ARID4B, BEND6, ZC3H14,
ATG3, ACBD4, PEX1, ALKBH2, CACHD1, ZGRF1, NUDT18, BBS9, AKR1B15, MIR3185, LOC728084, MSC, TIFA, CTAG1B, ZNF675, MB21D2, SLC25A4, MAP2K2, ADAMTS18, FAM106A, MIR2861, LOC100130950, C21orf58, SPATS2, C3orf18,
RAB3IP, ADIPOR2, SFRP5, NSMCE1, CHRND, ENTPD3-AS1, ZNF691, CAPNS1, ABHD6, BPTF, TMEM175, MYO9A, SNORA70, DTWD2, LINC00229, ABHD14B, KANK2, WHRN, TMEM144, MIR4521, FAM3C, LOC100130417, SEC61A2, SNAR-G2, PSMC4,
STMP1, PDE5A, SGO2, NDUFA13, HERC5, WDR44, OR4K2, CXCL12, MATN1, ZNF367, BMP4, USP22, SRRM1, POU4F2, LRRTM3, TRAPPC5, CLDN12, DUSP18, RGMA, SLC9A6, TXLNG, APOL1, EGFLAM, FLRT3, AP2M1,
PRPS1, SMPDL3A, ANKRD2, AHSG, CD300LG, MRPS33, INTS7, NGLY1, POLR3A, DNAAF2, TMEM255A, CIAO3, HSPB9, FADS1, SAAL1, SFRP4, SIX1, LETMD1, SERF2, DNAAF9, TSGA10, ARID5B, PCOLCE, RNF139, RBPJ,
SMIM29, DHRS4-AS1, ARL4C, TCN2, LPA, TMEM150C, ELOVL1, FPGS, NOMO2, H2AJ, CHP1, P2RY11, GSG1L, MAGEB2, HIF1A, OAS3, ERBB4, ODAPH, RANBP1, AP1S3, SNAI3, CDC40, ENPP4, RPP14, LOC257396,
TMSB15A, FCGR1BP, ZNF274, SCML2, CT45A5, FXR2, COLGALT2, ELP5, H3-3B, TRIM16, ZNF620, MIR3074, HCG11, MSRB1, ZNF518A, KIFC3, RBM20, TOP1P1, RAB3GAP2, HTT-AS, OMP, GUCY2EP, MRPS6, MIR4658, MRPS2,
SETDB2, IMP3, CEMIP2, RNF6, IRAG1-AS1, KMT5B, YTHDC2, SLC9A2, CLIC4, SLC27A4, INPP4B, SNAR-A1, EID2B, SPATA31C2, SDHA, TRDMT1, GBX2, ANKRD63, LINC02875, IGSF10, BTD, ASPH, RABAC1, CCDC107, EFNA2,
RNF38, TRIR, MIR3131, UGCG, ZPBP, CD22, PINK1, BNIP2, BCL2, PLXDC2, CDH1, SLC35B4, ANKRD18A, LOC100128531, EDAR, AP3M1, ARFIP1, KCNC1, SRFBP1, PRDX6, ITPR3, CCNG2, ZC3HAV1, MYO1B, RUBCN,
DDX3X, SNAR-A2, LRCH1, STK10, NAA15, MTFR2, IL15RA, PRIMPOL, MORN3, TAS2R38, IL12B, CHST15, ZFP91, ATF7IP, LOC100132111, VTA1, ACOT12, GALNTL6, CPNE5, ARK2C, GLOD4, PHF5A, IGF2BP1, LSM11, PTH2,
PRKY, DGKE, FCGR1CP, STX10, EIF2B5, GDI2, DENND5B, HTR1A, ELOVL7, CHRNA3, SERP1, TCP11, FZD3, ERMARD, MED7, ELMO3, PRSS23, SRP9, HOXA10, SNX19, MIR9-1, ESYT1, ANKRD52, MOB2, SOX15,
MRPL39, ALMS1, ODC1, GPR39, PTPRJ, HERC2P2, MGA, MMP16, PGM2, DMKN, VWA2, HHEX, ERCC6L2, ZYG11A, MYH16, MIX23, KANSL1L, TPI1, EARS2, SPSB4, HES3, DVL1, PIGL, ZNF829, ADAMTS9,
ANTXR1, RASGEF1A, TRIM46, EIF4E3, SLC39A13, SGPP1, GNG5, RSBN1, MTERF2, CCDC93, CDH23, MIR4536-1, ZNF664, C7orf25, ATXN2L, LSG1, ZNF747, IZUMO4, PAQR5, PPP1R14C, SUSD2, ELOF1, TIMM8B, AIPL1, ESX1,
MAGED1, ANGEL1, PCDHB5, TMEM44, ARMCX5-GPRASP2, LOC154761, APLN, TBC1D32, IGDCC4, GFUS, FBXO34, LRP5L, LSM4, TRNP1, ZBTB2, MIR142, MAP3K4, FAS, TMSB4Y, DNAJB12, KCNAB2, IPO9, CATIP, IDS, SLC25A17,
AUP1, NRN1, FAM13B, FAM89B, C9orf85, RUVBL2, BCL6B, PLA2G12A, YY1, PPM1H, RHOF, SPEF2, SOX12, APBB1, TESK1, SLC29A3, EFCAB13, COL16A1, ENOX1, BTC, KIAA1191, TATDN1, TMEM50B, METTL26, USP53,
TMX1, RHOBTB3, SUN5, GPR160, LOC730668, ERLIN1, IFNW1, CDKL4, THAP8, MAPT, IFIT5, CEACAM8, EXOC2, ZBTB47, ITGB1BP1, ZDHHC18, CACYBP, EPOP, TGFB1I1, TGFB3, CYRIB, TBX1, PARP6, TBC1D24, IGF2-AS,
KRI1, RGL2, SNRPD2, PALM3, LONP1, RSRC1, GAS2L3, POPDC1, NBR2, DENND1B, RNF39, C2orf42, TMC7, ACKR3, SPO11, SMS, APBA1, SYNJ2, ARMC10, CHD2, TMEM38A, NKAIN2, PLEKHA3, HOXB6, KRR1,
LOC643923, CYP2A6, MCUR1, NAP1L1, BMP2K, LRRC42, FUNDC1, TMEM266, INSM2, MLLT10, NIPA2, P4HTM, PTPN14, FLJ44511, GPHN, PFDN2, ZNF763, ZNF487, FRG1, RND2, SLX1A, UBQLN1, VPS41, MIR1915, SCAP,
TDRD12, THSD1P1, NR2C1, ABCA2, VANGL1, SLC9D1, BKGD, OSBPL10, SLC19A1, RAPGEF3, HMCN1, PKN3, ST6GALNAC5, WASHC5, MUCL3, PPP3CA, ZNF383, ANAPC10, NUMB, DLG5, ZNF462, KCNMB4, ELMOD2, CD276, CAMK2B,
LAMC2, KRTAP5-5, DNAAF3, SPECC1, TPPP3, SPRY1, PCDHGA5, FBXO22, MRPL54, FBXL7, H2BC26, LAMA3, TYW5, USP14, MIR1237, SMARCA2, IRF1, AMOTL1, DDAH1, ORC1, TBC1D4, CCDC24, ZNF432, AKAP9, FUT4,
ZNF341, PCDHGA1, RIMKLA, MYOF, SCRN3, PSMA1, GPR3, ALX1, ZNF34, CYP24A1, ZSWIM7, CLIP1, INSR, MADCAM1, LINC00226, PSG8, SPICE1, CYP2U1, RDH10, WT1, STK38L, COX7A2L, MIR3940, TRMT11, NR1D2,
TMEM132A, FBXL14, SERPIND1, CDV3, CLCF1, DBIL5P, ZXDA, OTUD3, NIFK, SLC16A2, IER3IP1, MACF1, LILRA5, PRSS56, TMEM47, PSAT1, LOC642361, CHCHD10, IST1, VCF2, ANXA5, ARHGEF2, ANKRD20A11P, NRARP, EBF2,
PRIMA1, TPD52L2, NSMCE2, LOC100288069, CC2D2B, ADNP, PPAT, BRWD1-AS1, CDC37, SFN, ZNF195, ZNF613, ROPN1, PIGZ, UBASH3B, SLC18B1, FAM78A, ACTR1B, GAMT, IRAK2, WNK1, CHCHD6, TBC1D2, ERC1, KRABD5,
EIF3J, TMEM229A, EXT2, DOCK9, ONECUT3, KCNJ8, AP1G2, TMEM185B, LINC00240, RALGAPA1, TUBBP5, FNDC1, CCDC127, MEGF8, LRRC20, ARHGEF26, WNT7B, PTPN9, HPS6, RGS6, COIL, SPR, PCDHA9, RBM26, LKAAEAR1,
SEC22A, CASTOR3P, GJC1, LOC339593, CECR3, CXorf58, ARHGAP5, SCRN2, ASGR1, RORC, LOC100131655, INSRR, RO60, SH2D4B, TMEM43, MARVELD2, DAAM1, DCXR, NOL3, POLDIP3, FLNB, CORIN, SPRYD4, CNOT2, OTOR,
ZFPM1, CDCA8, ARHGAP24, DHRSX, ZNF354B, MYL9, BTBD3, DPAGT1, FXYD7, MTERF1, EXD1, PCDHGB3, GXYLT2, NPY1R, WARS1, FOSL2, GOLM2, SDK1, EIF3G, JADE2, CAPRIN2, TBC1D20, FIMP1, TRRAP, MIR646HG,
MIOX, NCBP2, CCNJL, MBD3, CDC50B, RNF152, GTPBP10, GLOD5, GDPGP1, DUSP23, AGRN, NRCAM, MORN4, MIR4687, SLC6A4, CCDC144NL, RBM39, WIPF1, FGF9, TDRKH, LRRC15, NAGK, LOC100505622, LRRC3, IQGAP2,
PKNOX2, ARHGEF17, CCL27, DPP3, SLC20A1, DNAJC1, RBM19, TTC5, SLIT3, SENP5, P4HA3, NFYA, SEZ6L2, IRAK1BP1, TFAM, FOXO1, RPS20, RFXAP, CHCT1, LRRC34, MIR3199-2, PITPNB, WDR13, ERMAP, CEP135,
SCARNA16, CNIH1, H1-10-AS1, KLC3, ABCB8, PRDM6, KMT2D, EDN2, SEC31A, WRN, APOB, NTRK3, MIR4792, ALDH9A1, MAPK8IP3, IL17RB, NSMCE4A, RAB24, SMTN, GGH, RAB3A, SPATA31C1, H3C2, LHFPL2, SNX11,
EPHA10, PCOTH, PKP4, MRNIP, NDUFS7, NSG2, TM9SF3, LGI3, SLC25A21, AZIN1, MIR4319, MIR4724, ILDR2, URM1, SLC9A7, RBM17, RIMS2, PYGL, GRIN3B, SLC26A2, ZNF449, ZNF804B, TSC22D4, HINT3, RAB8B,
ZNF416, HBP1, RAB33B, COX15, GPATCH2, ZNF354A, TSC2, FAM168A, NEUROG1, PRSS27, GOLT1A, ZNF23, SMOC1, EPHA6, ZNF25, COL21A1, SOX9, UFL1, CMC2, ZNF775, GABBR2, SSBP3, CIRBP-AS1, RP9, SETDB1,
CCNL1, KCNF1, RIOK2, TSFM, TMCO6, PRKAG1, PAH, LOC100507194, METTL21A, AARSD1, GUCY1B1, DAZAP1, CEBPB, ADAR, SLC35E2A, CARMIL2, FZD8, GLMN, FBXO31, TMEM216, CFAP69, RPP40, ARIH1, ISG20, RANBP17,
COL1A1, CEBPA, METTL2B, DECR1, RSKR, KPNA3, CRIP1, OSBPL8, GNAI1, WSCD1, CDX2, ONECUT2, GPR55, TMEM128, TBR1, NFKB2, AFMID, MYLK-AS1, GMPR, MS4A15, CDC25B, METTL24, DGAT1, IGSF22, MAMDC4,
PATL1, GALNT18, NPC2, PHF24, SRRM4, STIM1, IGFBP6, SGSM2, AVPI1, ZMYM5, PTPN4, SLC11A2, MS4A8, LMOD1, GMFB, TMEM51-AS1, HSPA4L, ERMN, LMTK2, SF3A3, RTL8A, TFPI2, RETREG2, NCKIPSD, EPHX4,
RIT1, DENND4B, PCDHB4, PLPPR1, SLC22A17, LAP3, FLNA, PDE3A, SLC12A9, MLLT1, MIR3197, PCDHB14, GPX8, SDHC, UTP25, PLAGL2, FHIP2B, PCNP, HOMER1, DCUN1D2, TENT5D, MPND, PCTP, ITPR2, BCRP2,
ALDH7A1, PTGDS, FBLN1, IFNL3, PIGV, PARPBP, RSF1, ESYT2, TRAF2, BAZ1A, MIR4253, NEDD4L, ATP5MC2, CRADD, MIR1915HG, LOC100289473, BBOX1, MIR4505, CYP4V2, SRRM3, LHX2, ATP8B2, RALB, SBDSP1, SAXO2,
PAX6-AS1, TBL2, CDPF1, LRRC1, TMEM109, LOC284080, DSC2, SPOUT1, CXADR, SLC25A51, AVPR1B, ING5, EPAS1, CAMK4, DNMT3B, MARCHF7, GPR35, ERO1B, CTNNA3, ARSK, APBB2, IRF2BP2, ZNF503-AS1, IFT25, UMODL1-AS1,
WDR75, RAB11A, PROX1, SRSF7, STK26, MGAT4B, EID1, CPZ, HMGCR, NOL4, LOC100130451, CLTC, HELQ, CDH9, NFATC4, EPCIP-AS1, NT5C, RASSF3, RBM3, MICU3, APOL2, PTPRE, LANCL1, SLTM, XRN2,
FLJ13224, SLC66A3, CCDC18, ATL3, NRP1, NFKBIA, ZNF554, MAML2, KAAG1, ZNF576, UBE2Q1, ANKFY1, GNPAT, QPCT, CDHR2, CACNG7, SNAI2, OARD1, DNPEP, NTSR1, PRKCSH, MIR31HG, TMPO, STAG3L2, IGSF9,
GPD2, GDF5, AMMECR1L, FCSK, RPS6KA1, CASP10, CYP2R1, HACE1, LOC100133286, HDLBP, MIR630, CCDC47, ATMIN, EXOG, LOC100507501, ZCWPW1, EPC2, MED12L, PLCB1, MIR708, XXYLT1, CMSS1, ASIC1, FAS-AS1, SNX16,
IGBP1, RIOK1, MIER1, ODAD4, DCTN6, DAB2, PDRG1, RAD51L3-RFFL, MRPS27, CCDC92, PLEKHA5, CBY2, ERBB3, TRIM4, RAET1E, NUS1, MARCHF9, KCNK5, SERPINB6, ARL15, TMEM41A, PALS2, PAN3, CSNK1G1, RPSA,
LINC00173, FANCI, NDUFAB1, SGF29, EXOSC3, AKAP7, SORCS2, MIR1245A, PCDHA4, TMTC4, H4C13, BATF3, NFATC1, TMEFF2, SLC13A5, NOTCH2NLA, CSF3, SPRYD7, ANKLE2, CFAP97D1, HMGA1, EPHB1, NF2, ARL2, CSNK1G3,
ZNF674, EIF2A, COCH, MIR3130-1, KLC2, MCOLN2, CHRNE, ZNF611, HIBADH, FAM124A, PRKCB, CLOCK, MIF4GD, PELI2, FAM131C, TTLL7, COL26A1, SLC2A3, SIAH2, SMCP, TPTE2P6, CR2, TPI1P2, ACER3, ARHGAP4,
TLCD4-RWDD3, LYST, PANK2, NR6A1, LHB, ISOC1, CNNM2, SLC25A45, ACHE, VRK2, TPRA1, OR2A7, PRSS35, CHRNA1, BORCS5, ELF5, CTSA, COX6A1, DRD3, QDPR, ST6GAL2, FAM224B, CCDC148, COPS7A, MIR770,
LINC00323, CASD1, ABHD17B, URB1, C15orf61, H3-3A, RABGGTA, JAK2, MICALL1, GPRASP2, SERHL2, SNX18, PTAR1, CFAP46, MAP3K1, ADAMTS9-AS2, MIR181C, PYM1, INHA, SUPT7L, MDFIC, FLJ42627, PFDN4, IL36R, CNPY1,
MORF4L1, LINC00421, ERCC6L2-AS1, KIF20B, MC5R, GBA1LP, MIR3911, PSD3, TMEM201, LOC284395, POPDC1-AS1, ACER2, CTNND2, CCZ1B, PSG3, CSK, COBLL1, AFDN, GOPC, CLPB, RTL8B, TERF1, ZNF704, ZC3H12C, ARFGEF2,
AP3B1, TPM1, ZFYVE16, MAGI1, TMEM239, MIPOL1, TEX264, HYCC2, PRDM7, ATP6V1A, MOAP1, LRATD2, VNN1, MYO1H, GINM1, AMIGO3, ZDHHC21, DBNDD1, SMYD3, TSR1, HSD17B11, NUP210, PMS2, FBXO11, PXDC1,
PRNT, THEM6, PCDHGC3, ASRGL1, NCR2, ECE2, NME1, ZNF786, BLOC1S3, PCDHB2, SHOC2, WNT3A, PIEZO1, VPS37A, EIF1B, SUMF2, ZBTB39, BICD2, SPX, INKA1, CSRNP1, SSX2IP, HAR1A, MGRN1, LOC642236,
RBIS, MT3, SLC30A5, MGAT2, TNFRSF10C, RNPEP, GCH1, EPOR, SLCO3A1, U2AF1, GHR, MIR3130-2, FMOD, IQCB1, NDNF, KPTN, TRPC4AP, OSBPL7, GLIS3, TFAP2C, TNFRSF10A-DT, RRS1, SERPINB1, RAB39B, DIPK2A,
DGKH, LOC284294, EFR3B, ZCCHC17, KLF16, CRCP, NOS1AP, SLC38A11, CRYBG1, ACOT7, MZT2B, CFAP52, TMEM205, USB1, DTX4, PRELID1, HEATR5A, MAFB, FBXW7, MIXL1, FAM178B, TRIL, NEMF, RBM4B, XPR1,
HECTD2, PTPRF, SHTN1, DEPTOR, PPDPF, WDR62, HMOX2, PLA2G10, HDAC4, CREBZF, ASB13, SLC48A1, S1PR3, MTG1, MSL3B, LHX4, ZNF746, KDELR3, TPD52, OR4F17, SCARNA20, CXCL3, GTF2F1, IPO13, UBP1,
TRPC1, DMAP1, TCP11L2, MIR4500HG, MIR4472-2, NEXMIF, TIPARP-AS1, FLI1, ALKBH8, PPL, RAD51AP2, OCIAD2, UFSP2, MIR3654, PHC1, USP51, SNORA80B, MAGI3, MANEAL, ZNF860, WRNIP1, PUS7, DIP2B, HIPK3, KCNN4,
MIR1225, PINX1, UST, PRR5, SRSF2, KCNJ5-AS1, ACSL1, MIR34C, SEMA5A, TTC17, PROSER2, CXXC1, CCDC42, STMN1, FAM149B1, AP4B1, CIP2A, SEMA3G, LYPD6B, SPTLC3, MAPK14, FAABTP, SLC35E4, KCTD8, ZNF248,
C3orf49, KCNT2, PLS1, MPLKIP, NMT2, DLEU1, ZNF266, AXDND1, KRAS, CENPL, EPN2, TNS2, FGFR4, RPS6KA3, P2RY1, CDK20, CCR1, DHRS7, ARID1B, ADCK5, FDPS, PDK4, HDDC3, KIAA1958, MRI1,
EME2, MIR1180, ABCB7, GPR176, TBC1D9B, NASP, ATXN1, NLGN1, PAWR, DDX21, KCNH4, SQOR, PDCD6IP, FAM161B, NAT10, EPHA5, DDX55, NCMAP, GGTA1P, DPF2, SLC39A14, KLHDC8B, SDHAF3, DCTN1, ZSWIM4,
MAFG-AS1, CKAP2L, MIR449B, KDM1B, SUOX, PRKAB2, BDNF, WDR41, MAN1C1, TSNAXIP1, TOR1AIP1, TFAP4, KIAA1671, GORASP2, HOXB5, NTS, PHKA1, ACAD11, REEP4, NDUFB9, PUM2, STAT4, FICD, SPTSSB, YPEL2,
USP7, USP43, KRTAP3-3, ZNF417, GBE1, TMEM200B, SQSTM1, MOCS2, HOOK2, MGAT5B, GIGYF1, MAPK1IP1L, GNAS-AS1, CYB561, EFNB1, POGLUT2, CXCL1, SLC37A4, CAPZA1, VIM, SNORD124, GATA6, CDC42BPA, TMED10, CD274,
SEMA4C, ANKLE1, IFNA1, MTCH2, FAN1, PNMT, CEBPE, KCNC3, AFAP1L2, SETBP1, ANKRD13C-DT, HDAC7, SNORA52, PTGR3, C10orf88, LENG1, ANG, FAM220A, MRPL42, NUDT16L1, BZW2, KCNH8, ITPRID2, NFATC2, SORL1,
ERICH6, CENPM, SPP1, VEGFD, TRIM36, SGSM3, SFTPA1, PERP, ITGA1, RASSF10, KCNJ12, AKR1C4, IFT74, CPLANE2, SLFN5, TMCC3, AMZ1, NR4A2, NPBWR1, KLF6, ELMO1, PLXNC1, PSG1, B4GALNT1, PASK,
KIAA1143, CST9, SLITRK6, MIR759, AP3M2, SPATA31E1, MB, TRIOBP, OTUD4, PCDHA13, TMEM192, ZBED1, NAA50, ARPC3, HIC1, LUC7L2, IFFO2, ALKBH5, ALG1L1P, MRGPRG, ZNF788P, GPC6, TMEM80, CADM1, UNC45A,
PPIP5K1, RLIM, H2AC18, ZEB2, ARSA, SNRPE, ADCK2, SNAPC4, HOXB8, FAM215A, ASNSD1, MYO19, EPPIN-WFDC6, SMPX, UNC5CL, ZEB2-AS1, PRPF38B, XKR6, HDHD2, CCDC87, RPGRIP1L, TIGD6, RWDD4, MIR365A, LINC00466,
OCLN, MIR4488, PRUNE1, CCDC149, OXR1, USP48, RAB2B, KIF22, KRTAP4-4, EIF2S3, RAB13, RNF150, RCC2, NHLRC1, B3GNT9, MVD, NT5DC1, RNF123, BRAF, LOC100652770, SLC14A2, WNT1, ACSM1, RPP25, AVPR1A,
UGP2, RABGEF1, RNF214, ORAI3, CASP3, TGIF2-RAB5IF, UQCR11, PTPRK, TMEM39B, GJA10, C20orf96, LRATD1, TSPAN12, USP3, GTF2H2C, SNAR-F, RTN4RL2, NPR3, CAMKK2, ZNF703, MN1, EVA1C, RIMKLB, INPP5A, H3C3,
H2AC20, SNAR-A8, SNRK, ERLIN2, CEP85, RTL5, SBF1, TGFBI, DNM2, NONO, MTHFD2L, LTBP1, RXFP3, TLR5, LRIG2, PDSS2, CRIM1, WSB1, MIR18A, SRPK2, VCL, LCORL, PPP1R7, FRAS1, ASPHD1,
RPRM, GRIN2D, CCR10, GPR50, ANXA4, EPHB6, COMMD2, PHACTR4, PRICKLE4, WNT7A, APOBEC3B, CHRDL1, CYP46A1, ZNF292, CSPP1, RNU11, RSPH6A, VPS35L, TBX3, CCDC85A, HSP90AA1, BIK, RFFL, MAP3K6, ACO1,
OTUD7B, AQP7, ZFAND6, TRMO, CABP1, NID2, MMP11, GDPD5, BDP1, WDR20, HS3ST4, SLC25A30, LCAT, JPT2, YTHDF2, MIR614, RTP3, SEC31B, SUDS3, ENO1, KLHL21, C1R, C8G, MT1DP, PRDM4,
TSPAN33, GRWD1, RPSAP52, ZMYND19, MYSM1, IL13, BEND3, NBN, YJU2, RPS6, LATS2, PPP1R3C, LCOR, MXD3, DEK, OXSM, ZNF833P, STUB1, COL27A1, FRAT1, RPL39, LINC00472, USP36, SLC25A27, KHDC1,
HEATR3, MTIF2, CTTNBP2NL, LRRFIP2, PNRC2, CHLSN, EPGN, ADCY1, AMER1, CNNM3, EPHX1, HAUS6, ZNF76, FRY, BYSL, IRGM, RPL11, COL9A2, SOX13, XPNPEP3, SLC35F1, DAPK2, UQCRH, HPSE2, SELENOM,
LAPTM4A, GABRE, ARMC12, CETN3, SPATA6L, SH3BGRL3, DYNLL1, GALNS, CCDC184, KIT, KRIT1, NEURL2, CEP120, MTMR4, RIMS3, CELSR1, SNX2, PLEKHA8, USP12, KCNK6, SRPX, HNRNPLL, CDK13, SLC6A8, AQP7P1,
C1QTNF1, SLC49A4, ALG3, ANKRD17, MIR152, UGT1A5, RUMY1, DACT3, ARHGEF26-AS1, TOMM7, MBOAT7, FOXB1, INAVA, MYEOV, DEFB1, TOMM22, GGA3, ABHD17C, SYCE3, PILRA, REPS2, PPP1R16B, OMA1, SLC30A4, IGFBP3,
NUDT3, NPDC1, MIR3128, AAMDC, OBI1, TANGO6, SELL, VSTM2L, PURG, GSTA4, LIG4, OSGIN1, SMAD2, VPS13C, RPLP0, KRT8P41, TFEB, IPO8, FAIM, ABCA3, RNF216P1, LOC100506746, DLL1, FMNL3, MON1A,
C9orf50, TMEM52, GET4, COMTD1, FEM1A, HYAL2, TDP1, CIMAP3, CREB3L1, CREB3, SLC10A3, ABCC10, KIF14, SLC1A5, ARV1, UGT2B15, F10, CASC2, TARS3, ARFGAP2, SLC25A15, ARMH3, WDR73, NPPA-AS1, CEACAM5,
PABIR1, CCDC80, MOV10, LOC100132356, RNF122, SLC39A1, FBXW5, ZDHHC7, VAMP4, CCZ1, LINC00324, LENG9, ITM2B, GTF3C4, KCTD6, LINC00467, MORC2-AS1, M6PR, MAGEB10, TLCD5, CBX4, CNOT11, MIR4784, HMGCS1, ATN1,
ATP8A1, DPH6, SPG11, DYNC1LI2, TMEM179B, SLC9A1, MIR618, BRPF3, ZNF282, KLHL27, LRRC59, TRIM29, MFN2, DSE, TAFA5, CNTN5, GSTO1, MED23, FARP1, KIF4A, PALM, ELFN1, TREX1, TRIP4, RSPH1,
FHIP2A, CDCA7, C3orf80, PREX2, SLC15A4, DEPDC1B, ZC3HAV1L, HTR5A, MAFF, ARPC5L, COL23A1, RHCG, FREM3, CHDH, UPF1, APPL2, UPK3A, CDX4, ROR2, THRA, IPO7, SNAR-G1, WDR74, TMEM131L, MIR3913-1,
BIRC2, SLFN12L, ZNF3, ANKRD20A2P, TLN1, VEGFA, MBD2, SNRPG, ACTL10, SERPINE2, NMRAL1, PTGR1, MAGIX, SLC25A33, VIPAS39, OR2L13, JARID2, CASK, SCUBE2, MYH10, TRPC3, GLRA1, RALGPS2, MAT2B, PSMF1,
TMEM127, MAFA, PDCL3, HELZ, CMKLR1, DIP2A, HSPBAP1, GMPS, GTF2I, TMEM230, SEPTIN10, SLC26A6, MRPL17, PDE9A, MEX3B, RPS15, CREB1, WHAMMP3, SLX1B, PANK3, SPART-AS1, MAN2A2, CTSC, NCAM2, SLC24A3,
FRMPD4, NFIL3, LINC00526, FUCA1, TIGD2, FFAR1, DISP2, DLK2, SNW1, GPN1, PUDP, ZAR1L, BCS1L, YWHAG, SH2D4A, ALOXE3, NME3, RUFY4, METTL23, PDHB, RWDD1, LOC399815, SNUPN, EFCAB11, HPCAL1,
ACTR1A, SNHG20, PRKCA, CDH22, PITPNA, SLC25A42, INPP1, YLPM1, SOX21, IRS4, OR4Q3, GALNT2, PARP3, PLAA, COQ5, KATNB1, DUSP13B, TEAD2, PRMT2, PIP5KL1, MAT2A, LOXHD1, GLIPR2, TMA16, MIR663A,
ZHX2, PCDH12, SOWAHC, CCN2, LBX2, HINT2, GRPR, COPZ1, GATB, COL4A3, GTSE1-DT, DUSP11, MIR4453HG, KCNK9, P3H2, KCNA4, MIR17, AP1B1P1, ZRANB3, MESP1, CCDC88C, MFSD8, LSS, BICD1, VSTM4,
NLE1, LINC02870, GPR137B, ZBED3, PRKCE, REL, FLT4, WDR91, MITD1, ESR2, MAGT1, SLC38A1, GALNT4, SPDL1, DMAC2, CERK, MIR20A, DDX1, TRAF6, SERPINE1, BEST4, CDKN1C, NLRX1, NAXD, NEURL3,
SH3GL1, ANGPT1, NOMO3, ALDH6A1, TTLL13, UTP6, GEMIN4, BTG2, DOCK8, MCTP1, EIF4EBP3, ACYP2, EIF4EBP1, FOXK1, CPEB2, GPN3, MMP17, UTY, PPP3R1, ING2, ANKRD18B, H4C5, H2AC4, HACD1, FLJ45513,
PLA2G4A, FOXJ3, MUCL1, CEACAM1, NOM1, PHOSPHO2, LOC100505918, PDCD4, UPF3B, CATSPER4, UGDH, SNX17, H3C12, APPL1, SCO1, MYOD1, ARHGAP21, ADPRHL1, REX1BD, TOM1L2, NOP14, VEZT, ATP1B3, TELO2, FLJ21408,
LEPR, TNR, HSD17B6, OTULIN, BCO2, SEC14L5, SECISBP2L, MIR375, SGPL1, LOC93622, CUL4A, FHIT, FLOT2, H2BC14, BOLA2, RHEBL1, RELN, RPL18A, AK9, RAC3, PCDH17, NECTIN2, ILK, CBX3, MIR4254,
CLDN2, CPED1, PFKFB4, CCDC90B, TWIST1, HEBP2, FIS1, HSD17B1, MARCHF8, OPA1, NFE2L3, RP9P, GSE1, ZNF114, JUND, TLCD1, KDM6B, CT55, CD83, ADAMTSL2, AIRIM, MRPL14, ACTR3, TTC32, MST1,
UBIAD1, TBCA, MIR1184-3, SHOX2, KIZ, GGCX, KCNH1, GPR83, GOLIM4, CCNO, RGPD6, NOL11, IL27RA, GAB3, CCDC171, COL22A1, SMIM3, ANKS6, DSTYK, POC1B-GALNT4, FGFBP3, MTNAP1, MRPL16, KIAA1328, SOD3,
STK4, TNIK, C1orf56, TRIM67, RPL35, ARHGAP29, GALR2, PDZD9, CCDC83, PCBP3, SNX29P1, OR2A25, SRF, ZNF133, FKBP3, SSNA1, ZFC3H1, PLCD3, TIPRL, YIPF6, MTUS1, FKBP4, ZC4H2, KLHL26, ARID2,
POU5F2, PANK1, ERP29, ANKRD13B, BLOC1S5, EGFEM1P, MECR, VLDLR, KLF8, KCNJ11, IQCN, MRPL40, MIR4540, ALG10, GNG11, ZMYND10, MIR4686, MTIF3, PCDH7, MICAL2, CENPV, DDX52, SNORA24, ZNF142, ELN,
RAD54B, UNC5C, XKR4, PAGE1, HMGN2, MSN, ZNF212, DDB2, TMED8, SPSB2, LCN2, PLBD2, FAM78B, PRDM8, HPX, LINC01011, NIT1, SOX7, B3GNT7, SLC12A5, SNORD50B, LTB4R2, HOXC5, ECI1, MTX1,
NXN, DHRS13, C3orf36, PEX7, SSRP1, IFI35, SMIM19, SAA1, HSDL1, H4C4, HBQ1, HTR7, COBL, TMEM63A, CRACR2A, RYR3, LLGL2, NUDT4, MAOA, CXorf66, TYW1B, NUDCD3, EFL1, CTSD, PLEC,
S100A3, FAM174B, LONRF3, PDCD1, TLE3, NUF2, PTTG1, HCG4, PPP2CA, GNA12, NMI, MIR1245B, CELSR3, CENPS, PLS3, ZBTB45, STAG3L4, NDFIP2, SNX33, SPATA20, TDRD3, AKR7A2P1, SLC22A3, RUFY2, DHX34,
SNORD83A, TIGD7, EML5, MIR191, MIR125B1, MBD5, KDM5A, FASN, NIPAL1, DKK1, VPS33A, CEP57, HEBP1, TRPC4, PPIF, RAB6B, MAN2A1, ANKRD13C, MIR4649, UNC79, TIAM1, GDF11, TNFRSF10D, CCDC9B, SNORA71E,
EPB41L5, MIR3155B, IAH1, PREP, SPOPL, RABIF, MIR718, SS18L1, ADGRG6, GFI1B, PPRC1, REXO1, PRKCZ, TMEM167B, GJC3, LINC00486, PSMB8, PPM1F, JMJD6, RBM10, GATAD2A, IRGQ, KL, ULK2, ADSL,
FAM171A2, PIM2, PCDHB17P, SAA3P, MIR3714, C1RL-AS1, RASAL2, LOC145783, CRK, SPOCD1, FAM193B, PURA, AMPD3, DUSP12, IFT38, BNC2, WFDC6, FZD6, TAF12, HAPLN3, PTP4A2, PPOX, RREB1, EXO1, CLGN,
NPHS1, FASTKD5, COX11, TENT5C, MEF2C, CASTOR1, CFAP276, TSLIG3A, PARP1, PIP5K1C, RNASE4, POGK, TOX3, TMEM185A, SREBF2, NAA40, VTRNA1-1, FAM156A, AHCYL1, PHLDA2, EEF1AKMT2, TUBA1A, SOCS5, TYW2, QRFP,
RGMB, SLC9C1, SLC20A2, CDRT7, TESC, PSMC3IP, RRN3P1, DNAH10, NNAT, SOX10, GIPC3, MIR184, PAFAH1B1, SPEG, DPYD, SFPQ, AGO1, NRF1, MRPS30, KCND1, MIR3935, LIPT1, RHOQ, BIRC3, RAB27A,
DUSP16, MELTF, KLHL7, GCFC2, MOB1B, LRRC49, CBLL1, ZNF22, POLR2J2, OR13H1, PRKCQ, ZFP36L2, GGPS1, IFNAR1, RTN1, C18orf54, AP4E1, IRX6, CDCA7L, POLR2C, PRR23B, SAT1, IL6ST, BTG4, MRPS7,
RHBDD2, PARK7, ZNRF2P2, CDH4, PARP8, EHD3, LINC00612, CIMIP5, STX11, NKTR, DNASE1, TOB1, NKD1, UBTD2, RAMP1, EMC2, PPA2, GEM, DCTN4, DYNLT2B, TCAP, ARHGAP27, PCDHB10, KPNA6, SLX1B-SULT1A4,
TEX26, FGF19, GAPVD1, PKHD1, PHOSPHO2-KLHL23, QRICH1, ATP2C2, CCDC59, PSMB7, CCNB2, NUDCD2, COPS8, MIR3939, ANKRD46, PCNT, NCOA5, SCARNA2, OR2A4, HPD, DHODH, NHSL2, CNKSR3, LINC00593, GLRX2, NIPBL
